# TRMT112

Organism: Homo sapiens
Source: miEAA, miRTarBase mature

microRNAs (40):
- hsa-miR-1277-5p
- hsa-miR-128-3p
- hsa-miR-141-3p
- hsa-miR-200a-3p
- hsa-miR-2110
- hsa-miR-296-3p
- hsa-miR-3065-5p
- hsa-miR-3150a-3p
- hsa-miR-329-3p
- hsa-miR-3613-3p
- hsa-miR-362-3p
- hsa-miR-3670
- hsa-miR-369-3p
- hsa-miR-371b-5p
- hsa-miR-373-5p
- hsa-miR-374a-5p
- hsa-miR-374b-5p
- hsa-miR-383-5p
- hsa-miR-3941
- hsa-miR-410-3p
- hsa-miR-4261
- hsa-miR-4450
- hsa-miR-450a-2-3p
- hsa-miR-4523
- hsa-miR-5011-5p
- hsa-miR-539-5p
- hsa-miR-5692b
- hsa-miR-5692c
- hsa-miR-5694
- hsa-miR-603
- hsa-miR-616-3p
- hsa-miR-616-5p
- hsa-miR-665
- hsa-miR-6763-5p
- hsa-miR-6810-5p
- hsa-miR-6857-5p
- hsa-miR-7159-5p
- hsa-miR-8485
- hsa-miR-873-5p
- hsa-miR-92a-1-5p
